Organism: Homo sapiens
Source: TFLink, small- and large-scale evidence

Targets (9):
- ARHGAP15 (Rho GTPase activating protein 15)
- MT-CYB (mitochondrially encoded cytochrome b)
- MT-ND2 (mitochondrially encoded NADH dehydrogenase 2)
- MT-ND5 (mitochondrially encoded NADH dehydrogenase 5)
- MT-ND6 (mitochondrially encoded NADH dehydrogenase 6)
- MTRNR2L1 (MT-RNR2 like 1 (pseudogene))
- MTRNR2L12 (MT-RNR2 like 12 (pseudogene))
- MTRNR2L8 (MT-RNR2 like 8 (pseudogene))
- SLC39A10 (solute carrier family 39 member 10)

Transcription factor: TFAM (transcription factor A, mitochondrial)
